# BBSome

Organism: Macaca mulatta
Source: Gene Ontology annotations
Aspect: cellular component
Evidence codes: IBA biological aspect of ancestor; IEA electronic annotation

A ciliary protein complex involved in cilium biogenesis. It consists of at least seven Bardet-Biedl syndrome (BBS) proteins and BBIP10. It moves in association with IFT trains through cilia (likely as an IFT-A/B adaptor or cargo), and is required for the integrity of IFT-A and IFT-B.

Genes annotated directly (1):
- BBIP1 (BBSome interacting protein 1): part of, IBA; IEA

Genes annotated directly: part of, IEA; IBA (4):
BBS9, BBS2, BBS7, TTC8

Genes annotated directly: part of, IEA (4):
BBS1 BBS4 BBS5 KLHL41

Identifier: GO:0034464
Synonyms: Bardet-Biedl syndrome complex
Parent terms: is a protein-containing complex; part of cilium
